Organism: Homo sapiens
Source: Probes & Drugs

Targets (6):
- APH1A (aph-1A gamma-secretase subunit): inhibitor; biochemical pActivity 9.36; cellular pActivity 9.57; drug target
- APH1B (aph-1B gamma-secretase subunit): inhibitor; biochemical pActivity 9.36; cellular pActivity 9.57; drug target
- NCSTN (nicastrin): inhibitor; biochemical pActivity 9.36; cellular pActivity 9.57; drug target
- PSEN1 (presenilin 1): inhibitor, modulator; biochemical pActivity 9.5
- PSEN2 (presenilin 2): inhibitor; biochemical pActivity 9.36; cellular pActivity 9.57; drug target
- PSENEN (presenilin enhancer, gamma-secretase subunit): inhibitor; biochemical pActivity 9.36; cellular pActivity 9.57; drug target

Compound: AVAGACESTAT
